Organism: Saccharomyces cerevisiae S288C
Source: Alliance of Genome Resources disease annotations
Evidence codes: IEA electronic annotation; ISS sequence or structural similarity

Associated genes (1):
- MIX17 (Mix17p): implicated via orthology, IEA based on CHCHD10 (Hsa), Chchd10 (Mmu) | implicated, ISS based on CHCHD10 (Hsa) PMID:37509182

Disease: isolated mitochondrial myopathy
A mitochondrial myopathy that is characterized by onset of proximal lower limb weakness and exercise intolerance in the first decade of life and that has material basis in heterozygous mutation in the CHCHD10 gene on chromosome 22q11.
Identifier: DOID:0081357
Synonyms: Autosomal dominant mitochondrial myopathy with exercise intolerance; IMMD; MITOCHONDRIAL MYOPATHY, ISOLATED, AUTOSOMAL DOMINANT
Parent terms: is a autosomal dominant disease; is a mitochondrial myopathy
